ZSCAN16 (zinc finger and SCAN domain containing 16)
Homo sapiens, ChEA3 tissue library, circulatory

Content: genes co-expressed with the factor in samples of this tissue

Co-expressed genes (300):
DIPK1B, HIP1R, WSCD1, TAMALIN, PURG, FRAT2, CLEC14A, HHEX, ECSCR, RGL2, HOXA9, ARVCF, TIE1, FRAT1, MAP3K3, BMX, INKA1, CYTH2, FAM43A, TRAF7, GRAP, LYL1, MAP3K11, MMRN2, MDFI,
ERG, PRKCH, NINL, RAB15, TAL1, FGD5, NOA1, CBX2, SIPA1, ZFYVE19, RGS3, PPM1F, CCNJL, TRIM47, CDH5, BMP6, BFSP1, PARVB, BCL6B, ESAM, F11R, TLE2, SHROOM2, HOXD4, ZCCHC3,
SH3TC1, MFNG, HOXA11, TAOK2, RASIP1, MAP4K2, ZC4H2, ZFTA, GIMAP1, FAM124B, ZCCHC18, ZSCAN2, HOXA6, BCR, CRIP2, TIPE1, CCM2L, KIF26A, SLC45A3, TSPAN15, HOXA10, SHE, PLD2, TDRD10, ARAP3,
ZNF521, PRXL2A, ACVRL1, PLCG1, PROCR, NSMCE4A, DEAF1, NUDT14, MAML3, EPHB4, ICAM2, EPHB2, HOXB7, TMEM44, GFOD2, PECAM1, THEM6, ZNF496, PRPSAP1, MARCKSL1, FBLIM1, APH1A, ZNF48, ADCY4, NXN,
PRRG2, C1orf115, EXOC6, HTR1B, CTBP2, TCN2, HAUS4, ADAM15, FAM78A, ABI3, FRMD4B, C1QTNF5, HTRA2, CAVIN2, ZNF74, PRICKLE1, TECPR1, CARD10, RPS8, GBGT1, TEAD2, EHD4, NARF, SNCA, TGFBRAP1,
DDAH2, RTL10, THSD1, GNAI2, SEMA6C, NOS3, RPL13A, MEX3A, GIMAP6, VPS72, DDB2, HOXD8, ZNF792, ETNK2, CERK, AC009336.19, REPIN1, RPS3, TXNDC5, RBM15B, RGS12, FBXL19, PSORS1C1, RP11-864I4.1, PRKAR1B,
SCARF1, SH2D3C, RPL7A, ARRB1, KLHL4, INPP5D, PIR, DMTN, TMEM39B, EGLN2, HOMER3, SPNS2, PDGFB, CCDC88C, LIMD2, PPP1R16B, FES, WRNIP1, SNCAIP, CCNJ, ATXN7L3, TXNRD2, HOXA2, CDH24, BEND7,
GNG11, ANP32A, ING4, ARHGEF15, BEX4, HOXD3, CADM4, BLMH, MYRIP, MTA1, PKN3, NONO, CASP6, CALCRL, RPUSD4, AGAP3, IPO11, RFX5, LRIG3, PRCP, EFNB2, MOV10L1, TLE1, EFNA4, HYAL2,
TEK, RACK1, NRARP, EGFL7, PGBD1, VASH1, SLC25A29, TMEM255B, GIMAP8, CDK9, EDN1, TMCC3, SOX18, CCDC121, MAPK12, BCAR1, PIM3, ARSL, TSPAN18, NNAT, MPST, MYL6B, NAXE, GPR161, N4BP3,
MTMR9LP, NBEAL2, C17orf58, MECOM, KDM1A, SLC29A1, KANK3, ALDH1A2, CHKB, TRIM65, TMEM88, GPR162, B3GNT8, E2F4, DAPK1, IL17D, MTUS1, CD93, CAPN11, JAG2, ZBTB39, ROBO3, CGNL1, C1orf226, TBX1,
GSDMD, PKIG, RAB3D, SHROOM4, TRIM68, KLHL13, PALMD, EIF4H, JUP, NYNRIN, PBX2, FNBP1L, TM4SF1, VIM, NECAP2, NRG3, CDCA7L, FLI1, MMS19, VPS51, BBC3, USF1, SMAD1, TOP3B, SRRM3,
RP11-506K19.1, DAB2IP, COL18A1, ZNF282, S100A16, RHOB, ZNF581, FCGRT, SNN, RPL29, SSBP4, SLC35F2, CRACDL, QARS, CRACR2B, FLII, GIT1, GMPR, LATS2, ARHGEF28, YJU2B, OPRL1, L3MBTL3, CLDN3, FLNB
